Organism: Candida dubliniensis CD36
Source: Gene Ontology annotations
Aspect: molecular function
Evidence codes: IEA electronic annotation

Genes annotated directly (2):
- CD36_22910 (uncharacterized protein): enables, IEA
- MPH1 (3'-5' DNA helicase): enables, IEA

GO term: four-way junction helicase activity
Unwinding a DNA helix of DNA containing four-way junctions, including Holliday junctions, driven by ATP hydrolysis.
Identifier: GO:0009378
Synonyms: ATP-dependent four-way junction DNA helicase activity; ATP-dependent four-way junction helicase activity
Parent terms: is a DNA helicase activity
